Gene set: MP_ABNORMAL_MUSCLE_GLYCOGEN_LEVEL
Species: Mus musculus
Database: MSigDB 2026.2.Mm, Mammalian Phenotype Ontology
Description: any anomaly in the concentration of a readily converted carbohydrate reserve in any muscle tissue
Exact source: MP:0014068

Members (40):
- Twist2 (twist basic helix-loop-helix transcription factor 2)
- Cthrc1 (collagen triple helix repeat containing 1)
- Fnip1 (folliculin interacting protein 1)
- Ccr5 (C-C motif chemokine receptor 5)
- Ppp1r3a (protein phosphatase 1, regulatory subunit 3A)
- Lamp2 (lysosomal-associated membrane protein 2)
- Acta1 (actin alpha 1, skeletal muscle)
- Prkag2 (protein kinase, AMP-activated, gamma 2 non-catalytic subunit)
- Calr (calreticulin)
- Nhlrc1 (NHL repeat containing 1)
- Irs2 (insulin receptor substrate 2)
- Lipe (lipase E, hormone sensitive type)
- Plin5 (perilipin 5)
- Ppp1r3c (protein phosphatase 1, regulatory subunit 3C)
- Epm2a (epilepsy, progressive myoclonic epilepsy, type 2 gene alpha)
- Ckm (creatine kinase, muscle)
- Rps6ka3 (ribosomal protein S6 kinase A3)
- Cxadr (coxsackie virus and adenovirus receptor)
- Gabarapl1 (GABA type A receptor associated protein like 1)
- Gys1 (glycogen synthase 1, muscle)
- Samd4 (sterile alpha motif domain containing 4)
- Prkaa2 (protein kinase, AMP-activated, alpha 2 catalytic subunit)
- Cd36 (CD36 molecule)
- Mss51 (MSS51 mitochondrial translational activator)
- Slc2a4 (solute carrier family 2 (facilitated glucose transporter), member 4)
- Lmod3 (leiomodin 3 (fetal))
- Pygm (muscle glycogen phosphorylase)
- Acacb (acetyl-Coenzyme A carboxylase beta)
- Agl (amylo-1,6-glucosidase, 4-alpha-glucanotransferase)
- Gbe1 (1,4-alpha-glucan branching enzyme 1)
- Gaa (glucosidase, alpha, acid)
- Prkab2 (protein kinase, AMP-activated, beta 2 non-catalytic subunit)
- Prkag3 (protein kinase, AMP-activated, gamma 3 non-catalytic subunit)
- H6pd (hexose-6-phosphate dehydrogenase (glucose 1-dehydrogenase))
- Gyg1 (glycogenin 1)
- Mir92b (microRNA 92b)
- Pfkm (phosphofructokinase, muscle)
- Phka1 (phosphorylase kinase alpha 1)
- Adra1b (adrenergic receptor, alpha 1b)
- Pnpla2 (patatin-like phospholipase domain containing 2)
